sensitive to 6-azauracil
Schizosaccharomyces pombe, PomBase single-locus phenotype annotations

A phenotype observed in the vegetative growth phase of the life cycle in which cells show increased sensitivity to 6-azauracil. Cells stop growing (and may die) at a concentration of 6-azauracil that allows wild type cells to grow.

Identifier: FYPO:0000084
Synonyms: hypersensitive to 6-azauracil; sensitive to 6-azauracil during vegetative growth
Parent terms: is a increased sensitivity to chemical during vegetative growth

Genes whose perturbation gives this phenotype (75):
- apl5 (AP-3 adaptor complex subunit Apl5): apl5delta (deletion, cell growth assay) PMID:26173815
- ask1 (DASH complex subunit Ask1): ask1delta (deletion, cell growth assay) PMID:26173815
- bem46 (palmitoyl-(protein) hydrolase): bem46delta (deletion, cell growth assay) PMID:26173815
- bmt5 (rRNA (uridine-N3-)-methyltransferase Bmt5): bmt5delta (deletion, cell growth assay) PMID:26173815
- bpb1 (zinc finger-splicing factor Bpb1): ods3-1 (amino_acid_mutation, Not assayed or wild type, cell growth assay) PMID:17130122
- cgi121 (EKC/KEOPS complex subunit Cgi121): cgi121delta (deletion, cell growth assay) PMID:26173815
- chp1 (heterochromatin (HP1) family chromodomain protein Chp1): chp1delta (deletion, cell growth assay) PMID:26173815
- clr3 (class 2 histone deacetylase Clr3): clr3delta (deletion, cell growth assay) PMID:26173815
- clr4 (histone lysine H3-K9 methyltransferase (Suv39) Clr4): clr4delta (deletion, cell growth assay) PMID:26173815
- clr5 (silencing factor Clr5): clr5delta (deletion, cell growth assay) PMID:26173815
- cps1 (carboxypeptidase): cps1delta (deletion, cell growth assay) PMID:26173815
- dad1 (DASH complex subunit Dad1): dad1delta (deletion, cell growth assay) PMID:26173815
- dbl6 (protein Dbl6): dbl6delta (deletion, cell growth assay) PMID:26173815
- ddb1 (protein Ddb1): ddb1delta (deletion, cell growth assay) PMID:26173815
- def1 (RNAPII degradation factor Def1): def1delta (deletion, cell growth assay) PMID:26173815
- ell1 (RNA polymerase II transcription elongation factor Ell1): ell1-354-465 (partial_amino_acid_deletion, Not assayed or wild type, cell growth assay) PMID:29043956; ell1-1-465 (partial_amino_acid_deletion, Not assayed or wild type, cell growth assay) PMID:29043956; ell1delta (deletion, cell growth assay) PMID:17150956; 3 more
- fcf2 (rRNA processing protein Fcf2): fcf2delta (deletion, cell growth assay) PMID:26173815
- fft1 (histone chaperone/ATP-dependent chromatin remodeller Fft1): fft1delta (deletion, cell growth assay) PMID:26173815
- fhl1 (DNA-binding forkhead transcription factor for ribosomal proteins Fhl1): fhl1delta (deletion, cell growth assay) PMID:26173815
- gih35 (ATP-dependent RNA helicase): gih35delta (deletion, cell growth assay) PMID:26173815
- gpa2 (heterotrimeric G protein alpha-2 subunit Gpa2): gpa2delta (deletion, cell growth assay) PMID:26173815
- grx1 (glutaredoxin Grx1): grx1delta (deletion, cell growth assay) PMID:26173815
- hrk1 (haspin-like kinase Hrk1): hrk1delta (deletion, cell growth assay) PMID:26173815
- hrp3 (CHD family chromatin remodeller Hrp3): hrp3delta (deletion, cell growth assay) PMID:22990236
- htb1 (histone H2B Htb1): htb1-G52D (amino_acid_mutation, Not assayed or wild type, cell growth assay) PMID:40402811; htb1-P102L (amino_acid_mutation, Not assayed or wild type, cell growth assay) PMID:40402811; htb1-G52E (amino_acid_mutation, Not assayed or wild type, cell growth assay) PMID:40402811; 1 more
- hus1 (checkpoint clamp complex protein Hus1): hus1delta (deletion, cell growth assay) PMID:26173815
- kti12 (elongator complex-associated protein Kti2): kti12delta (deletion, cell growth assay) PMID:26173815
- mkt1 (post-transcriptional RNA stability regulator Mkt1): mkt1delta (deletion, cell growth assay) PMID:26173815
- mpp6 (nuclear exosome-associated RNA binding protein Mpp6): mpp6delta (deletion, cell growth assay) PMID:26173815
- mri1 (methylthioribose-1-phosphate isomerase): mri1delta (deletion, cell growth assay) PMID:26173815
- mso1 (exocytic docking protein Mso1): mso1delta (deletion, cell growth assay) PMID:26173815
- mug129 (protein mug129): mug129delta (deletion, cell growth assay) PMID:26173815
- mug93 (TPR repeat-containing protein): mug93delta (deletion, cell growth assay) PMID:26173815
- nab2 (poly(A)-binding protein Nab2): nab2delta (deletion, cell growth assay) PMID:26173815
- nap1 (histone H2A-H2B chaperone Nap1): nap1delta (deletion, cell growth assay) PMID:26173815
- nsk1 (Clp1-interacting, microtubule plus-end binding Nsk1): nsk1delta (deletion, cell growth assay) PMID:26173815
- nxt1 (mRNA export receptor Nxt1): nxt1delta (deletion, cell growth assay) PMID:26173815
- omh6 (alpha-1,2-mannosyltransferase Omh6): omh6delta (deletion, cell growth assay) PMID:26173815
- pef1 (cyclin-dependent protein kinase Pho85/PhoA-like Pef1): pef1delta (deletion, cell growth assay) PMID:26173815
- pgl1 (6-phosphogluconolactonase): pgl1delta (deletion, cell growth assay) PMID:26173815
- plc1 (phosphoinositide phospholipase C Plc1): plc1delta (deletion, cell growth assay) PMID:26173815
- png2 (chromatin modification family protein Png2): png2delta (deletion, cell growth assay) PMID:26173815
- pob3 (histone H2A-H2B chaperone, FACT complex subunit Pob3): pob3delta (deletion, cell growth assay) PMID:17614284
- prp2 (U2 small nuclear RNA auxiliary factor small subunit, U2AF-59): ods1-2 (nucleotide_mutation, Not assayed or wild type, cell growth assay) PMID:17130122; ods1-1 (nucleotide_mutation, Not assayed or wild type, cell growth assay) PMID:17130122
- puc1 (G1 cyclin Puc1): puc1delta (deletion, cell growth assay) PMID:26173815
- pus9 (tRNA pseudouridylate synthase): pus9delta (deletion, cell growth assay) PMID:26173815
- raf2 (CLRC ubiquitin ligase complex subunit Raf2): raf2delta (deletion, cell growth assay) PMID:26173815
- rdi1 (Rho GDP dissociation inhibitor Rdi1): rdi1delta (deletion, cell growth assay) PMID:26173815
- rdl1 (RAD51D-like protein 1): rdl1delta (deletion, cell growth assay) PMID:26173815
- rec11 (meiotic cohesin complex STAG protein Rec11): rec11delta (deletion, cell growth assay) PMID:26173815
- rec15 (meiotic recombination protein Rec15): rec15delta (deletion, cell growth assay) PMID:26173815
- rev3 (DNA polymerase zeta catalytic subunit Rev3): rev3delta (deletion, cell growth assay) PMID:26173815
- rhp18 (postreplication repair E3 ubiquitin-protein ligase): rhp18delta (deletion, cell growth assay) PMID:26173815
- rik1 (CLRC ubiquitin ligase complex WD repeat protein Rik1): rik1delta (deletion, cell growth assay) PMID:26173815
- rpb1 (DNA-directed RNA polymerase II subunit Rpb1): rpb1-N494D (amino_acid_mutation, Not assayed or wild type, cell growth assay) PMID:32499400
- rpb6 (DNA-directed RNA polymerase subunit Rpb6): rpb6-ts158 (amino_acid_mutation, Not assayed or wild type, cell growth assay) PMID:10648612; rpb6-ts159 (amino_acid_mutation, Not assayed or wild type, cell growth assay) PMID:10648612; rpb6-ts1 (amino_acid_mutation, Not assayed or wild type, cell growth assay) PMID:10648612
- rpn1302 (19S proteasome regulatory subunit rpn1302): rpn1302delta (deletion, cell growth assay) PMID:26173815
- SPOM_SPAC1705.02 (uncharacterized protein): SPAC1705.02delta (deletion, cell growth assay) PMID:26173815
- SPOM_SPAC9G1.08C (phospholipase): phi1delta (deletion, cell growth assay) PMID:26173815
- SPOM_SPBC19G7.04 (protein-DNA covalent cross-linking repair protein): SPBC19G7.04delta (deletion, cell growth assay) PMID:26173815
- SPOM_SPCC126.11C (rrm type RNA-binding protein): SPCC126.11cdelta (deletion, cell growth assay) PMID:26173815
- svf1 (ER to Golgi ceramide transport protein, lipocalin superfamily Svf1): svf1delta (deletion, cell growth assay) PMID:26173815
- svf2 (ER to Golgi ceramide transport protein, lipocalin superfamily Svf2): svf2delta (deletion, cell growth assay) PMID:26173815
- swi3 (replication fork protection complex subunit Swi3): swi3delta (deletion, cell growth assay) PMID:26173815
- swi6 (heterochromatin (HP1) family chromodomain protein Swi6): swi6delta (deletion, cell growth assay) PMID:26173815
- tfs1 (transcription elongation factor Tfs1): tfs1delta (deletion, cell growth assay) PMID:26173815; tfs1delta (deletion, cell growth assay) PMID:17614284; tfs1delta (deletion, cell growth assay) PMID:8904334; 1 more
- tgd1 (nucleotide-sugar 4,6-dehydratase): gal102delta (deletion, cell growth assay) PMID:26173815
- trs8502 (TRAPP III complex subunit Trs8502): trs8502delta (deletion, cell growth assay) PMID:26173815
- uaf2 (U2 auxiliary factor small subunit Uaf2): ods2-1 (amino_acid_mutation, Not assayed or wild type, cell growth assay) PMID:17130122
- urh1 (uridine ribohydrolase): urh1delta (deletion, cell growth assay) PMID:26173815
- wpl1 (WAPL family protein): wpl1delta (deletion, cell growth assay) PMID:26173815
- xan1 (alpha-ketoglutarate-dependent xanthine dioxygenase Xan1): xan1delta (deletion, cell growth assay) PMID:26173815
- xks1 (xylulose kinase): xks1delta (deletion, cell growth assay) PMID:26173815
- yih1 (protein Yih1): yih1delta (deletion, cell growth assay) PMID:26173815
- ypt71 (GTPase Ypt71): ypt71delta (deletion, cell growth assay) PMID:26173815
